Organism: Mus musculus
Source: Mouse Genome Informatics, Mammalian Phenotype annotations of single-gene genotypes (part 1 of 2)

Genes whose perturbation gives this phenotype (818):
- Lmod2: Lmod2<Tn(pb-Act-RFP)1.1Zhu>/Lmod2<Tn(pb-Act-RFP)1.1Zhu> PMID:27274810
- Mras: Mras<em1(IMPC)H>/Mras<em1(IMPC)H>
- Gad2: Gad2<tm1b(EUCOMM)Wtsi>/Gad2<tm1b(EUCOMM)Wtsi>
- Ccr8: Ccr8<em1(IMPC)Mbp>/Ccr8<em1(IMPC)Mbp>
- Eef1d: Eef1d<tm1.2Mkma>/Eef1d<tm1.2Mkma> PMID:30333725
- Chrna7 (cholinergic receptor, nicotinic, alpha polypeptide 7): Chrna7<tm2Bay>/Chrna7<tm2Bay> PMID:10800961
- Alkbh7: Alkbh7<tm1.1Klng>/Alkbh7<tm1.1Klng> PMID:23572141
- Gal3st1: Gal3st1<em1(IMPC)Rbrc>/Gal3st1<em1(IMPC)Rbrc>
- Slc1a1: Slc1a1<tm1Wst>/Slc1a1<tm1Wst> PMID:9233792
- Pstpip2: Pstpip2<m1Bcs>/Pstpip2<m1Bcs> PMID:22646813
- Kcnd3: Kcnd3<em1(IMPC)J>/Kcnd3<em1(IMPC)J>
- Mapk15: Mapk15<tm1b(EUCOMM)Hmgu>/Mapk15<tm1b(EUCOMM)Hmgu>
- Rnf43: Rnf43<em1(IMPC)Tcp>/Rnf43<em1(IMPC)Tcp>
- Gpr101: Gpr101<tm1b(KOMP)Mbp>/Gpr101<tm1b(KOMP)Mbp>; Gpr101<tm1b(KOMP)Mbp>/Y
- Kpna2: Kpna2<em1(IMPC)Mbp>/Kpna2<+>
- Arid1b: Arid1b<em1(IMPC)Tcp>/Arid1b<+>
- Lmod3: Lmod3<em1(IMPC)Mbp>/Lmod3<em1(IMPC)Mbp>
- Gh: Gh<tm1.1(KOMP)Vlcg>/Gh<tm1.1(KOMP)Vlcg>
- Pla2g6: Pla2g6<tm1.1Hlw>/Pla2g6<tm1.1Hlw> PMID:30088174
- Dlx5: Dlx5<tm1Levi>/Dlx5<tm1Levi> PMID:10433909
- Gbx1: Gbx1<tm1Mrh>/Gbx1<tm1Mrh> PMID:24010020; Gbx1<tm1b(KOMP)Wtsi>/Gbx1<tm1b(KOMP)Wtsi>
- Zfp280d: Zfp280d<em1(IMPC)Hmgu>/Zfp280d<em1(IMPC)Hmgu>
- Enah: Enah<tm1Fbg>/Enah<tm1Fbg> PMID:10069337
- Gnb1: Gnb1<em1Dgold>/Gnb1<+> PMID:37275776
- Uchl5: Uchl5<tm1(NCOM)Mfgc>/Uchl5<+>
- Ogg1: Ogg1<tm1Yun>/Ogg1<tm1Yun> PMID:23143307
- Hnrnph2: Hnrnph2<em2Jpat>/Y PMID:37463454
- Magel2: Magel2<tm1Stw>/Magel2<tm1Stw> PMID:17893678; Magel2<tm1Stw>/Magel2<tm1Stw> PMID:27436578
- Dhcr7: Dhcr7<tm1Fdp>/Dhcr7<tm1Fdp> PMID:11230174; Dhcr7<tm1Gst>/Dhcr7<tm1Gst> PMID:11560960
- Tnf: Tnf<tm1Sek>/Tnf<tm1Sek> PMID:11063830
- Id2: Id2<tm1Mais>/Id2<tm1Mais> PMID:19217292
- Fa2h: Fa2h<tm1.1Hama>/Fa2h<tm1.1Hama> PMID:21491498
- Xirp2: Xirp2<tm1Jl>/Xirp2<tm1Jl> PMID:20360251
- Pmp22: Pmp22<Tr-3H>/Pmp22<+> PMID:12359155; Pmp22<Tr-2H>/Pmp22<+> PMID:12359155; Pmp22<Tr-1H>/Pmp22<+> PMID:12359155
- Maoa: Maoa<K284stop>/Y PMID:18418249
- Tent5a (terminal nucleotidyltransferase 5A): Tent5a<em1(IMPC)Ccpcz>/Tent5a<em1(IMPC)Ccpcz>
- Gt(ROSA)26Sor: Gt(ROSA)26Sor<tm47(HTT)Arte>/Gt(ROSA)26Sor<+> PMID:26025364; Gt(ROSA)26Sor<tm48(HTT)Arte>/Gt(ROSA)26Sor<+> PMID:26025364; Gt(ROSA)26Sor<tm49(HTT)Arte>/Gt(ROSA)26Sor<+> PMID:26025364; 1 more
- Kash5: Kash5<em1(IMPC)J>/Kash5<em1(IMPC)J>
- Terc: Terc<tm1Rdp>/Terc<tm1Rdp> PMID:12505991
- Zeb1: Zeb1<tm1.1Ajg>/Zeb1<tm2.1Ajg> PMID:21980308
- Ciz1: Ciz1<Gt(IST13830B6)Tigm>/Ciz1<Gt(IST13830B6)Tigm> PMID:27163549
- Rtn4r: Rtn4r<tm1Gogo>/Rtn4r<tm1Gogo> PMID:18043741; Rtn4r<tm1Gogo>/Rtn4r<+> PMID:18043741
- Sgcg: Sgcg<tm1Mcn>/Sgcg<tm1Mcn> PMID:9732288
- Mmaa (methylmalonic aciduria (cobalamin deficiency) type A): Mmaa<em1(IMPC)J>/Mmaa<em1(IMPC)J>
- Tysnd1: Tysnd1<tm1.1Arte>/Tysnd1<tm1.1Arte> PMID:23459139
- Fndc3a: Fndc3a<em1(IMPC)Tcp>/Fndc3a<em1(IMPC)Tcp>
- Ins2: Ins2<Akita>/Ins2<+> PMID:17334640; Ins2<Akita>/? PMID:17911348
- Decr1: Decr1<tm1Jkh>/Decr1<tm1Jkh> PMID:19578400
- Ubqln4: Ubqln4<em1(IMPC)Mbp>/Ubqln4<em1(IMPC)Mbp>
- Smap1: Smap1<tm1.1Sata>/Smap1<tm1.1Sata> PMID:23434593
- Krtcap2: Krtcap2<em1(IMPC)J>/Krtcap2<em1(IMPC)J>
- Olfm2: Olfm2<tm1.1Sit>/Olfm2<tm1.1Sit> PMID:25218043
- Grin3b: Grin3b<tm1Yaha>/Grin3b<tm1Yaha> PMID:17880385
- Atp5if1: Atp5if1<em1Jpy>/Atp5if1<em1Jpy> PMID:34221868
- Cyp4x1 (cytochrome P450, family 4, subfamily x, polypeptide 1): Cyp4x1<tm1.1Beld>/Cyp4x1<tm1.1Beld> PMID:29227996
- Coa5: Coa5<tm1b(KOMP)Wtsi>/Coa5<+>
- Mrpl41: Mrpl41<em1(IMPC)Bay>/Mrpl41<+>
- Lama2: Lama2<dy-Pas>/Lama2<dy-Pas> PMID:12609503
- Atxn1: Atxn1<tm1Hzo>/Atxn1<+> PMID:22053053
- Vgll4: Vgll4<tm1b(EUCOMM)Hmgu>/Vgll4<+>
- Slc48a1: Slc48a1<em1(IMPC)Bay>/Slc48a1<+>
- Lmna: Lmna<tm3Stw>/Lmna<tm3Stw> PMID:15972724
- Smdt1: Smdt1<tm1b(EUCOMM)Wtsi>/Smdt1<+>
- Wsb2: Wsb2<tm1b(EUCOMM)Hmgu>/Wsb2<tm1b(EUCOMM)Hmgu>
- Hcrt: Hcrt<tm1Ywa>/Hcrt<tm1Ywa> PMID:12750151; Hcrt<tm1Ywa>/Hcrt<tm1Ywa> PMID:16556901; Hcrt<tm1.1(KOMP)Vlcg>/Hcrt<tm1.1(KOMP)Vlcg>
- Faah: Faah<tm1Crv>/Faah<tm1Crv> PMID:11470906
- Errfi1: Errfi1<tm1.1Jwj>/Errfi1<tm1.1Jwj> PMID:19710174
- Lgals3: Lgals3<tm1Poi>/Lgals3<tm1Poi> PMID:29716523
- Tk2 (thymidine kinase 2, mitochondrial): Tk2<tm1Mihi>/Tk2<tm1Mihi> PMID:18467430
- Elovl5 (ELOVL fatty acid elongase 5): Elovl5<em1(IMPC)Tcp>/Elovl5<em1(IMPC)Tcp>
- Jam3: Jam3<tm1Lex>/Jam3<tm1Lex> PMID:19533782
- Rhoq (ras homolog family member Q): Rhoq<em1(IMPC)Mbp>/Rhoq<em1(IMPC)Mbp>
- Arfgef1: Arfgef1<em1(IMPC)Hmgu>/Arfgef1<+>
- Selenos: Selenos<tm1.1Sfa>/Selenos<tm1.1Sfa> PMID:29668323; Selenos<tm1.1Sfa>/Selenos<+> PMID:29668323
- Pdlim4: Pdlim4<em1(IMPC)Ics>/Pdlim4<em1(IMPC)Ics>
- Chst3: Chst3<tm1Dgen>/Chst3<tm1Dgen>
- Scn8a: Scn8a<9J>/Scn8a<+> PMID:26807988
- Kcnf1: Kcnf1<em1(IMPC)H>/Kcnf1<em1(IMPC)H>
- Agtr2: Agtr2<tm1Gsb>/Y PMID:7477266
- Sun1 (Sad1 and UNC84 domain containing 1): Sun1<tm1b(EUCOMM)Wtsi>/Sun1<tm1b(EUCOMM)Wtsi>
- Zic1: Zic1<tm1Jaru>/Zic1<+> PMID:11699604
- 2700054A10Rik: 2700054A10Rik<em2(IMPC)Mbp>/2700054A10Rik<em2(IMPC)Mbp>
- Trappc9: Trappc9<em1Xyli>/Trappc9<em1Xyli> PMID:33208359
- Krtap17-1: Krtap17-1<tm1.1(KOMP)Vlcg>/Krtap17-1<tm1.1(KOMP)Vlcg>
- Play22: Play22/Play22<+> PMID:15248865
- Htra2: Htra2<mnd2>/Htra2<mnd2> PMID:8325640; Htra2<tm1Jdo>/Htra2<tm1Jdo> PMID:15509788; Htra2<tm1.2Hohj>/Htra2<tm1.2Hohj> PMID:25531304
- Pawr (pro-apoptotic WT1 regulator): Pawr<tm1b(EUCOMM)Wtsi>/Pawr<+>
- Zfp579 (zinc finger protein 579): Zfp579<em1(IMPC)J>/Zfp579<em1(IMPC)J>
- Gnao1: Gnao1<tm2Rneu>/Gnao1<+> PMID:30682176
- Mdga2: Mdga2<Tg(Prnp-PFN1*G118V)838Kiaei>/Mdga2<+> PMID:28040732
- Cops4: Cops4<tm1a(EUCOMM)Hmgu>/Cops4<+>
- Alox8: Alox8<tm1a(KOMP)Wtsi>/Alox8<tm1a(KOMP)Wtsi> PMID:31013822
- Trip11: Trip11<Gt(AJ0490)Wtsi>/Trip11<Gt(AJ0490)Wtsi> PMID:19112494
- Hipk3: Hipk3<tm1b(EUCOMM)Hmgu>/Hipk3<tm1b(EUCOMM)Hmgu>
- Mkks: Mkks<tm1Vcs>/Mkks<tm1Vcs> PMID:15772095
- P3h2: P3h2<em1(IMPC)H>/P3h2<em1(IMPC)H>
- Cyfip1: Cyfip1<tm1Yhj>/Cyfip1<+> PMID:26474913
- Pepd: Pepd<tm1b(KOMP)Wtsi>/Pepd<tm1b(KOMP)Wtsi>
- Cers1: Cers1<tm1.1Kwi>/Cers1<tm1.1Kwi> PMID:23074226
- Pde10a: Pde10a<tm1Pfi>/Pde10a<tm1Pfi> PMID:16769090; Pde10a<em1(IMPC)H>/Pde10a<em1(IMPC)H>
- Atp1b1: Atp1b1<em1(IMPC)Mbp>/Atp1b1<+>
- Nemp1: Nemp1<em1(IMPC)Mbp>/Nemp1<em1(IMPC)Mbp>
- Snap25: Snap25<tm1.1Bark>/Snap25<tm1.1Bark> PMID:19043548
- Snx6 (sorting nexin 6): Snx6<em1(IMPC)J>/Snx6<em1(IMPC)J>
- Sec11c: Sec11c<tm1b(EUCOMM)Wtsi>/Sec11c<tm1b(EUCOMM)Wtsi>
- Isca1 (iron-sulfur cluster assembly 1): Isca1<tm1b(KOMP)Wtsi>/Isca1<+>
- Rps23rg1: Rps23rg1<em1Ywuz>/Rps23rg1<em1Ywuz> PMID:30292394
- Anapc7: Anapc7<tm1.1Azbi>/Anapc7<tm1.1Azbi> PMID:34942119; Anapc7<em1(IMPC)J>/Anapc7<em1(IMPC)J>
- Cplx2: Cplx2<tm1Bros>/Cplx2<tm1Bros> PMID:20412316
- Vipr2: Vipr2<tm1Ajh>/Vipr2<tm1Ajh> PMID:12086606
- Gk: Gk<tm1Wjc>/Y PMID:16105550
- Gns: Gns<tm1e(EUCOMM)Hmgu>/Gns<tm1e(EUCOMM)Hmgu> PMID:28334745
- Rnf25: Rnf25<tm1.1(KOMP)Vlcg>/Rnf25<tm1.1(KOMP)Vlcg>
- Lhx6: Lhx6<tm1b(KOMP)Wtsi>/Lhx6<+>
- Abcb11 (ATP-binding cassette, sub-family B member 11): Abcb11<tm1b(EUCOMM)Hmgu>/Abcb11<+>
- Fgf10: Fgf10<tm1b(EUCOMM)Wtsi>/Fgf10<+>
- C1qtnf1: C1qtnf1<em1(IMPC)Mbp>/C1qtnf1<em1(IMPC)Mbp>
- Ube2d3: Ube2d3<tm1b(EUCOMM)Hmgu>/Ube2d3<+>
- Sstr2: Sstr2<tm1Rgs>/Sstr2<tm1Rgs> PMID:11029646
- Bex2: Bex2<tm1b(EUCOMM)Hmgu>/Y; Bex2<tm1b(EUCOMM)Hmgu>/Bex2<tm1b(EUCOMM)Hmgu>
- Cdyl2: Cdyl2<em1(IMPC)Tcp>/Cdyl2<em1(IMPC)Tcp>
- Il9r: Il9r<em1(IMPC)Mbp>/Il9r<em1(IMPC)Mbp>
- Msi2 (musashi RNA-binding protein 2): Msi2<em1(IMPC)Mbp>/Msi2<em1(IMPC)Mbp>
- Trh: Trh<em1(IMPC)Tcp>/Trh<em1(IMPC)Tcp>
- Lrp5: Lrp5<tm1Dgen>/Lrp5<tm1Dgen>
- App: App<tm1Dbo>/App<tm1Dbo> PMID:10188929; App<tm1Somm>/App<tm1Somm> PMID:17884188
- Hprt1: Hprt1<tm2Detl>/Hprt1<tm2Detl> PMID:12812988; Hprt1<tm4Detl>/Hprt1<tm4Detl> PMID:12812988; Hprt1<tm6Detl>/Hprt1<tm6Detl> PMID:12812988; 5 more
- Atf3: Atf3<tm2b(EUCOMM)Wtsi>/Atf3<tm2b(EUCOMM)Wtsi>
- Slc6a1: Slc6a1<tm1Mlit>/Slc6a1<+> PMID:16683252
- Ncf1: Ncf1<em1(IMPC)Mbp>/Ncf1<em1(IMPC)Mbp>
- Qki: Qki<qk-v>/Qki<qk-v> PMID:5955164
- Fmr1: Fmr1<tm1Cgr>/Y PMID:28218824
- Slc4a10: Slc4a10<tm1b(KOMP)Wtsi>/Slc4a10<tm1b(KOMP)Wtsi>
- Rergl: Rergl<em1(IMPC)J>/Rergl<em1(IMPC)J>
- Selenon: Selenon<tm1Begg>/Selenon<tm1Begg> PMID:23325319
- Nisch: Nisch<tm1b(EUCOMM)Hmgu>/Nisch<tm1b(EUCOMM)Hmgu>
- Efr3b: Efr3b<em1(IMPC)Mbp>/Efr3b<em1(IMPC)Mbp>
- Endod1: Endod1<em1(IMPC)J>/Endod1<em1(IMPC)J>
- Trarg1: Trarg1<em2(IMPC)Tcp>/Trarg1<em2(IMPC)Tcp>
- Rnase10: Rnase10<tm1a(EUCOMM)Hmgu>/Rnase10<tm1a(EUCOMM)Hmgu>
- Pitx3: Pitx3<ak>/Pitx3<ak> PMID:12702666
- Atp13a3: Atp13a3<em1(IMPC)J>/Atp13a3<em1(IMPC)J>
- Adk: Adk<em1(IMPC)Ccpcz>/Adk<+>
- Gdf15: Gdf15<tm1Breit>/Gdf15<tm1Breit> PMID:23468844
- Hmga2: Hmga2<em1Sson>/Hmga2<+> PMID:34878116; Hmga2<em1Sson>/Hmga2<em1Sson> PMID:34878116
- Zdhhc13: Zdhhc13<Gt(AC0492)Wtsi>/Zdhhc13<Gt(AC0492)Wtsi> PMID:23077216
- Nrros: Nrros<em1(IMPC)H>/Nrros<em1(IMPC)H>
- Crebbp: Crebbp<Gt(U-San)112Imeg>/Crebbp<+> PMID:9949198
- Pzp2: Pzp<tm1Vln>/Pzp<tm1Vln> PMID:7544347; Pzp<tm1Lex>/Pzp<tm1Lex>
- Nedd4l: Nedd4l<tm1b(KOMP)Wtsi>/Nedd4l<tm1b(KOMP)Wtsi>
- Rnf115: Rnf115<em1(IMPC)H>/Rnf115<em1(IMPC)H>
- Mbp: Mbp<jve>/Mbp<jve> PMID:25708149
- Zic2: Zic2<tm1Jaru>/Zic2<+> PMID:22355535
- Mfng: Mfng<em1(IMPC)Ccpcz>/Mfng<em1(IMPC)Ccpcz>
- Vegfa: Vegfa<tm2Pec>/Vegfa<tm2Pec> PMID:11381259
- Pja1: Pja1<em1(IMPC)Mbp>/Pja1<em1(IMPC)Mbp>
- Pdpr (pyruvate dehydrogenase phosphatase regulatory subunit): Pdpr<tm1b(EUCOMM)Wtsi>/Pdpr<tm1b(EUCOMM)Wtsi>
- Gpr37: Gpr37<tm2Gtva>/Gpr37<tm2Gtva> PMID:15218106; Gpr37<tm1.1Ryot>/Gpr37<tm1.1Ryot> PMID:17889953
- Elk3: Elk3<tm1Wlyk>/Elk3<tm1Wlyk> PMID:11566878
- Lsm2: Lsm2<em1(IMPC)Bay>/Lsm2<+>
- Ndfip2: Ndfip2<tm1b(EUCOMM)Hmgu>/Ndfip2<tm1b(EUCOMM)Hmgu>
- Cbr3: Cbr3<em1(IMPC)Ics>/Cbr3<em1(IMPC)Ics>
- Hif1an: Hif1an<tm1.2Rsjo>/Hif1an<tm1.2Rsjo> PMID:20399150
- Afg2b: Afg2b<em1(IMPC)Bay>/Afg2b<+>
- Prex2: Prex2<Gt(RRD186)Byg>/Prex2<Gt(RRD186)Byg> PMID:18334636
- Ttr: Ttr<em1(IMPC)H>/Ttr<em1(IMPC)H>
- Park7: Park7<tm1Xz>/Park7<tm1Xz> PMID:15799973; Park7<tm1Cai>/Park7<tm1Cai> PMID:18187333
- Strada: Strada<em1Pbcr>/Strada<em1Pbcr> PMID:32457579
- Bcs1l: Bcs1l<tm1.1Levp>/Bcs1l<tm1.1Levp> PMID:21274865
- Fubp1: Fubp1<em1(IMPC)Mbp>/Fubp1<+>
- Grm1: Grm1<tm1Dgen>/Grm1<tm1Dgen>
- Eml1: Eml1<heco>/Eml1<heco> PMID:18562329
- Msantd2: Msantd2<em1(IMPC)J>/Msantd2<em1(IMPC)J>
- Tal2: Tal2<tm1Thr>/Tal2<tm1Thr> PMID:11071772
- Atp1a3: Atp1a3<tm1Mika>/Atp1a3<+> PMID:30071271
- Slc25a18: Slc25a18<em1(IMPC)Mbp>/Slc25a18<em1(IMPC)Mbp>
- Kl (klotho): Kl<kl>/Kl<kl> PMID:9363890; Kl<tm1.2Tel>/Kl<tm1.2Tel> PMID:22878961
- Foxp2: Foxp2<tm1Bux>/Foxp2<tm1Bux> PMID:15983371; Foxp2<tm1Woen>/Foxp2<tm1Woen> PMID:19490899
- Krtap9-3: Krtap9-3<em1(IMPC)Bay>/Krtap9-3<+>
- Phlpp1 (PH domain and leucine rich repeat protein phosphatase 1): Phlpp1<em1(IMPC)Bay>/Phlpp1<em1(IMPC)Bay>
- Grin2b: Grin2b<tm1e.1(KOMP)Wtsi>/Grin2b<+>
- Sez6l: Sez6l<tm1b(EUCOMM)Hmgu>/Sez6l<tm1b(EUCOMM)Hmgu>
- Sack1h: Fam83h<tm1.1Jpsi>/Fam83h<tm1.1Jpsi> PMID:26788537; Fam83h<em1(IMPC)Ccpcz>/Fam83h<em1(IMPC)Ccpcz>
- Rgs7: Rgs7<tm1Lex>/Rgs7<tm1Lex>
- Neb: Neb<m1Anu>/Neb<m2Anu> PMID:32066503
- Aebp1: Aebp1<tm1.1(KOMP)Wtsi>/Aebp1<+>
- Serac1: Serac1<em1(IMPC)Tcp>/Serac1<em1(IMPC)Tcp>
- Bicc1: Bicc1<em1(IMPC)Mbp>/Bicc1<+>
- Gatad2b: Gatad2b<tm1b(EUCOMM)Hmgu>/Gatad2b<+>
- Grk5: Grk5<tm1Rjl>/Grk5<tm1Rjl> PMID:10624964
- Lbr (lamin B receptor): Lbr<em1(IMPC)Tcp>/Lbr<em1(IMPC)Tcp>
- Vps37d: Vps37d<tm2b(EUCOMM)Wtsi>/Vps37d<+>
- Dixdc1: Dixdc1<tm1Bnrc>/Dixdc1<tm1Bnrc> PMID:22832659
- Hnrnpd: Hnrnpd<tm1b(KOMP)Wtsi>/Hnrnpd<+>
- Cnr1: Cnr1<tm1Zim>/Cnr1<tm1Zim> PMID:10318961
- Ift81: Ift81<tm1b(EUCOMM)Wtsi>/Ift81<+>
- Dazap1: Dazap1<em1(IMPC)Ccpcz>/Dazap1<+>
- Xkr4 (XK related 4): Xkr4<em1(IMPC)J>/Xkr4<em1(IMPC)J>
- Tubg1: Tubg1<tm1dIcs>/Tubg1<+>
- Nucb1: Nucb1<em1(IMPC)Mbp>/Nucb1<em1(IMPC)Mbp>
- Slc22a3: Slc22a3<em1(IMPC)Mbp>/Slc22a3<em1(IMPC)Mbp>
- Npy: Npy<tm1(cre)Tkar>/Npy<tm1(cre)Tkar> PMID:18616565
- Unc5cl: Unc5cl<em1(IMPC)Mbp>/Unc5cl<em1(IMPC)Mbp>
- Polr2b: Polr2b<em1(IMPC)Bay>/Polr2b<+>
- Chst8: Chst8<tm1b(KOMP)Mbp>/Chst8<tm1b(KOMP)Mbp>
- Neurog2: Neurog2<tm1Fgu>/Neurog2<tm1Fgu> PMID:9539123
- Lpar1: Lpar1<tm1Mcox>/Lpar1<tm1Mcox> PMID:14697676
- Atm: Atm<tm1Awb>/Atm<tm1Awb> PMID:8689683; Atm<tm1Fwa>/Atm<tm1Fwa> PMID:10716718
- Clp1: Clp1<em1Slac>/Clp1<em1Slac> PMID:34548404; Clp1<em1Slac>/Clp1<em2Slac> PMID:34548404
- Mettl5: Mettl5<em1Schne>/Mettl5<em1Schne> PMID:32217665; Mettl5<em1(IMPC)Hmgu>/Mettl5<em1(IMPC)Hmgu>
- Maged1: Maged1<tm1Tnab>/Y PMID:22457503; Maged1<tm1Tnab>/Maged1<tm1Tnab> PMID:22457503; Maged1<tm1Tnab>/Maged1<+> PMID:22457503; 1 more
- Synpo (synaptopodin): Synpo<tm1Mndl>/Synpo<tm1Mndl> PMID:12928494
- Tph2: Tph2<em1(IMPC)Mbp>/Tph2<em1(IMPC)Mbp>
- Negr1: Negr1<m1H>/Negr1<m1H> PMID:22844493
- Epc2 (enhancer of polycomb homolog 2): Epc2<tm1b(EUCOMM)Wtsi>/Epc2<+>
- Lep: Lep<ob>/Lep<ob> PMID:25144618; Lep<ob>/Lep<ob> PMID:16293682; Lep<ob>/Lep<ob> PMID:17465682; 1 more
- Galr3: Galr3<tm1Lex>/Galr3<tm1Lex> PMID:24782539
- Il2ra: Il2ra<tm1b(EUCOMM)Wtsi>/Il2ra<tm1b(EUCOMM)Wtsi>
- Idua: Idua<tm1Clk>/Idua<tm1Clk> PMID:9660052; Idua<tm1Clk>/Idua<tm1Clk> PMID:18022143
- Pnpla1 (patatin-like phospholipase domain containing 1): Pnpla1<tm1.1Fpwr>/Pnpla1<tm1.1Fpwr> PMID:27751867
- Il1rl2: Il1rl2<em1(IMPC)Mbp>/Il1rl2<em1(IMPC)Mbp>
- Gabra2: Gabra2<em1(IMPC)H>/Gabra2<em1(IMPC)H>
- Adgrl2: Adgrl2<tm1Dgen>/Adgrl2<+>
- Ap1s2: Ap1s2<tm1Pschu>/Ap1s2<tm1Pschu> PMID:20203623
- Bscl2: Bscl2<tm1b(EUCOMM)Hmgu>/Bscl2<tm1b(EUCOMM)Hmgu>
- Tmco6: Tmco6<tm1.1(KOMP)Vlcg>/Tmco6<tm1.1(KOMP)Vlcg>
- Cyp17a1: Cyp17a1<tm1b(EUCOMM)Wtsi>/Cyp17a1<tm1b(EUCOMM)Wtsi>
- Usp31: Usp31<em1(IMPC)H>/Usp31<em1(IMPC)H>
- Npy1r: Npy1r<tm1Tped>/Npy1r<tm1Tped> PMID:9623984
- Defb34: Defb34<em1(IMPC)Bay>/Defb34<em1(IMPC)Bay>
- Brd3: Brd3<em1(IMPC)J>/Brd3<em1(IMPC)J>
- Ppp1cc: Ppp1cc<tm1b(EUCOMM)Wtsi>/Ppp1cc<tm1b(EUCOMM)Wtsi>
- Rnd3: Rnd3<Gt(OST364657)Lex>/Rnd3<Gt(OST364657)Lex> PMID:21552537
- Selenom: Selenom<tm1(KOMP)Vlcg>/Selenom<tm1(KOMP)Vlcg> PMID:23880772
- Ngfr: Ngfr<tm1b(EUCOMM)Wtsi>/Ngfr<tm1b(EUCOMM)Wtsi>
- Adprm: Adprm<tm1b(EUCOMM)Hmgu>/Adprm<tm1b(EUCOMM)Hmgu>
- Cdo1: Cdo1<tm1.1Mhst>/Cdo1<tm1.1Mhst> PMID:21693692
- Ube2a: Ube2a<tm1.1(KOMP)Vlcg>/Ube2a<tm1.1(KOMP)Vlcg>
- Fcho1: Fcho1<em1(IMPC)Bay>/Fcho1<em1(IMPC)Bay>
- Ncoa2: Ncoa2<em1(IMPC)Mbp>/Ncoa2<+>
- Ankrd28: Ankrd28<em1(IMPC)J>/Ankrd28<em1(IMPC)J>
- Cldn12 (claudin 12): Cldn12<tm1.1(KOMP)Vlcg>/Cldn12<tm1.1(KOMP)Vlcg> PMID:31511021
- Atg2b: Atg2b<em1(IMPC)J>/Atg2b<em1(IMPC)J>
- Mcm2: Mcm2<tm1(cre/ERT2)Scpr>/Mcm2<tm1(cre/ERT2)Scpr> PMID:17717065
- Hcn2: Hcn2<tm1Ldw>/Hcn2<tm1Ldw> PMID:12514127; Hcn2<ap>/Hcn2<ap> PMID:19150498; Hcn2<ap>/Hcn2<ap> PMID:21593326
- Serpina6: Serpina6<tm1Tew>/Serpina6<tm1Tew> PMID:16980625
- Play72: Play72/Play72<+>
- Zdhhc16: Zdhhc16<tm1Goff>/Zdhhc16<tm1Goff> PMID:26644582
- Tmprss6: Tmprss6<tm1b(EUCOMM)Wtsi>/Tmprss6<tm1b(EUCOMM)Wtsi>
- Slc46a1: Slc46a1<tm1b(KOMP)Mbp>/Slc46a1<tm1b(KOMP)Mbp>
- Cyb5d2: Cyb5d2<tm1.1(KOMP)Wtsi>/Cyb5d2<tm1.1(KOMP)Wtsi>
- Egr2: Egr2<tm1Pch>/Egr2<tm1Pch> PMID:7903221
- Arid4a: Arid4a<tm1Alb>/Arid4a<tm1Alb> PMID:18728284
- Apex2: Apex2<em1(IMPC)H>/Apex2<em1(IMPC)H>
- Mmd: Mmd<em1(IMPC)Hmgu>/Mmd<em1(IMPC)Hmgu>
- Ppfibp1 (PTPRF interacting protein, binding protein 1 (liprin beta 1)): Ppfibp1<em1(IMPC)J>/Ppfibp1<+>
- Ids: Ids<tm1Muen>/Y PMID:16505002; Ids<tm1Muen>/Y PMID:17876721; Ids<tm1Dkji>/Y PMID:20652491
- Kif20a: Kif20a<tm1b(EUCOMM)Hmgu>/Kif20a<+>
- Ttc19: Ttc19<em1Bds>/Ttc19<em1Bds> PMID:30578322
- Ehmt1: Ehmt1<tm1Yshk>/Ehmt1<+> PMID:19896504; Ehmt1<tm1b(EUCOMM)Hmgu>/Ehmt1<+>
- Acta1: Acta1<tm1Hrd>/Acta1<+> PMID:22067542
- Tor1a: Tor1a<tm1Calak>/Tor1a<tm1Calak> PMID:27168150
- Slit1: Slit1<tm1b(KOMP)Wtsi>/Slit1<tm1b(KOMP)Wtsi>
- Kif6 (kinesin family member 6): Kif6<em1Rgray>/Kif6<em1Rgray> PMID:30475797
- Vps13c: Vps13c<tm1b(EUCOMM)Hmgu>/Vps13c<tm1b(EUCOMM)Hmgu>
- Katnip: Katnip<em1(IMPC)Mbp>/Katnip<+>
- Klhdc2: Klhdc2<tm1a(EUCOMM)Hmgu>/Klhdc2<+>
- Ccnb1ip1: Ccnb1ip1<em1(IMPC)Tcp>/Ccnb1ip1<em1(IMPC)Tcp>
- Nup54: Nup54<em1(IMPC)Bay>/Nup54<+>
- Krt16 (keratin 16): Krt16<tm1(KOMP)Vlcg>/Krt16<tm1(KOMP)Vlcg> PMID:22336941
- Pgap4: Pgap4<em1Osbir>/Pgap4<em1Osbir> PMID:35151686
- Sod1: Sod1<m1H>/Sod1<+> PMID:25468678
- Irf2bpl: Irf2bpl<em2(IMPC)Bay>/Irf2bpl<+>
- Agpat2: Agpat2<tm1Garg>/Agpat2<tm1Garg> PMID:19187773
- Nedd4: Nedd4<tm2b(EUCOMM)Hmgu>/Nedd4<+>
- Gstt1: Gstt1<tm1a(EUCOMM)Hmgu>/Gstt1<tm1a(EUCOMM)Hmgu>
- Trim39: Trim39<tm1b(EUCOMM)Hmgu>/Trim39<tm1b(EUCOMM)Hmgu>
- Wwp1: Wwp1<em1(IMPC)H>/Wwp1<em1(IMPC)H>
- Klk15: Klk15<em1(IMPC)Ccpcz>/Klk15<em1(IMPC)Ccpcz>
- Ccr10: Ccr10/Cntnap1<tm1Bhat>/Ccr10/Cntnap1<tm1Bhat> PMID:11395000
- Atxn7: Atxn7<tm1Hzo>/Atxn7<+> PMID:12575948
- Pbx4 (pre B cell leukemia homeobox 4): Pbx4<em2Hncs>/Pbx4<em2Hncs> PMID:38230761
- Ntf3: Ntf3<tm1Lfr>/Ntf3<tm1Lfr> PMID:8208292
- Gnl1: Gnl1<em1(IMPC)Tcp>/Gnl1<em1(IMPC)Tcp>
- Insig1: Insig1<em1(IMPC)Ccpcz>/Insig1<em1(IMPC)Ccpcz>
- Cmpk2 (cytidine/uridine monophosphate kinase 2): Cmpk2<tm1b(KOMP)Wtsi>/Cmpk2<tm1b(KOMP)Wtsi>
- Lrrc17: Lrrc17<em1(IMPC)Ccpcz>/Lrrc17<em1(IMPC)Ccpcz>
- Tmem74: Tmem74<em1Fehan>/Tmem74<em1Fehan> PMID:30886335
- Zbtb12: Zbtb12<em1(IMPC)J>/Zbtb12<em1(IMPC)J>
- Bltp1: Bltp1<tm1b(EUCOMM)Hmgu>/Bltp1<+>
- tmgc2: tmgc2/tmgc2 PMID:17629744
- Zscan10: Zscan10<Gt(285B6)1.1Cmhd>/Zscan10<Gt(285B6)1.1Cmhd> PMID:25111779
- Cacna1a: Cacna1a<Wb>/Cacna1a<+> PMID:17376154; Cacna1a<tm3Hzo>/Cacna1a<tm3Hzo> PMID:18687887; Cacna1a<tm1Lory>/Cacna1a<+> PMID:28688851
- Cnp: Cnp<tm1b(EUCOMM)Wtsi>/Cnp<tm1b(EUCOMM)Wtsi>
- Sppl3: Sppl3<em1(IMPC)Bay>/Sppl3<+>
- Elmod1: Elmod1<tm1b(EUCOMM)Hmgu>/Elmod1<tm1b(EUCOMM)Hmgu>
- Kcnb2: Kcnb2<tm1Lex>/Kcnb2<tm1Lex>
- P3h1: P3h1<tm1b(EUCOMM)Wtsi>/P3h1<tm1b(EUCOMM)Wtsi>
- Clcn1: Clcn1<em1(IMPC)Mbp>/Clcn1<em1(IMPC)Mbp>
- Ccnj: Ccnj<em1(IMPC)J>/Ccnj<em1(IMPC)J>
- Dlgap2: Dlgap2<em1(IMPC)Mhzh>/Dlgap2<em1(IMPC)Mhzh>
- Zfp106: Zfp106<tm1a(KOMP)Wtsi>/Zfp106<tm1a(KOMP)Wtsi> PMID:26604141
- Phf14: Phf14<em1(IMPC)Hmgu>/Phf14<+>
- Ggt1: Ggt1<enu1>/Ggt1<enu1> PMID:9139708
- Akap11: Akap11<tm1.2Jsco>/Akap11<tm1.2Jsco> PMID:27402760
- Gtf2ird1: Gtf2ird1<tm1Hrd>/Gtf2ird1<tm1Hrd> PMID:22198572
- Coa8: Coa8<em1Zev>/Coa8<em1Zev> PMID:30552096
- Meis1: Meis1<em1Rihw>/Meis1<em1Rihw> PMID:38314840
- Zyg11b: Zyg11b<em1(IMPC)J>/Zyg11b<+>
- Sv2c: Sv2c<tm1Dda>/Sv2c<tm1Dda> PMID:23458503
- Itpkb: Itpkb<tm1Ssch>/Itpkb<tm1Ssch> PMID:14517551
- Lamtor4: Lamtor4<em1(IMPC)Ccpcz>/Lamtor4<+>
- Tmsb4x: Tmsb4x<em1(IMPC)Mbp>/Tmsb4x<em1(IMPC)Mbp>
- Cav1: Cav1<tm1Mls>/Cav1<tm1Mls> PMID:16750274
- Stxbp5l: Stxbp5l<tm1.1Aljg>/Stxbp5l<tm1.1Aljg> PMID:24744148
- Fnip1: Fnip1<em1(IMPC)Ccpcz>/Fnip1<em1(IMPC)Ccpcz>
- Mpv17: Mpv17/Mpv17 PMID:1696177
- Col9a2: Col9a2<tm1b(EUCOMM)Wtsi>/Col9a2<tm1b(EUCOMM)Wtsi>
- Slitrk1: Slitrk1<tm1Jaru>/Slitrk1<tm1Jaru> PMID:18794888
- Nmu: Nmu<tm1Mko>/Nmu<tm1Mko> PMID:15448684
- Ldb3: Ldb3<tm2b(EUCOMM)Hmgu>/Ldb3<+>
- Steap4: Steap4<tm1Dgen>/Steap4<tm1Dgen> PMID:17482547
- Syce1 (synaptonemal complex central element protein 1): Syce1<tm1b(KOMP)Wtsi>/Syce1<tm1b(KOMP)Wtsi>
- Hmox1: Hmox1<tm1Poss>/Hmox1<tm1Poss> PMID:9380735
- Dlg4: Dlg4<tm2.1Grnt>/Dlg4<tm2.1Grnt> PMID:14980210; Dlg4<tm2.1Grnt>/Dlg4<tm2.1Grnt> PMID:20952458; Dlg4<tm1.1Tdoi>/Dlg4<tm1.1Tdoi> PMID:23268962
- Pura (purine rich element binding protein A): Pura<tm1Kkh>/Pura<tm1Kkh> PMID:12972605
- Spata24 (spermatogenesis associated 24): Spata24<tm1b(EUCOMM)Wtsi>/Spata24<tm1b(EUCOMM)Wtsi>
- Coro1c (coronin, actin binding protein 1C): Coro1c<tm1d(KOMP)Wtsi>/Coro1c<tm1d(KOMP)Wtsi> PMID:31677819
- Dbp: Dbp<tm1Schb>/Dbp<tm1Schb> PMID:9362490
- Xrcc5: Xrcc5<em1(IMPC)Ccpcz>/Xrcc5<em1(IMPC)Ccpcz>
- Asb7: Asb7<em1(IMPC)Ccpcz>/Asb7<em1(IMPC)Ccpcz>
- Foxo6: Foxo6<tm1Abru>/Foxo6<tm1Abru> PMID:23222102
- Klk5 (kallikrein related-peptidase 5): Klk5<tm2b(KOMP)Wtsi>/Klk5<tm2b(KOMP)Wtsi>
- Kdm1a: Kdm1a<tm1(NCOM)Mfgc>/Kdm1a<+>
- Mmut: Mmut<tm1Pai>/Mmut<tm1Pai> PMID:14555645
- Prss2: Prss2<tm1.1(KOMP)Vlcg>/Prss2<tm1.1(KOMP)Vlcg>
- Npy2r: Npy2r<tm1Pern>/Npy2r<tm1Pern> PMID:10502824
- Lrrtm1 (leucine rich repeat transmembrane neuronal 1): Lrrtm1<tm1.1Jaru>/Lrrtm1<tm1.1Jaru> PMID:21818371; Lrrtm1<em1(IMPC)Mbp>/Lrrtm1<em1(IMPC)Mbp>
- Dnajc5: Dnajc5<tm1Sud>/Dnajc5<tm1Sud> PMID:15091340
- Trim46: Trim46<em1(IMPC)J>/Trim46<em1(IMPC)J>
- Npffr2: Npffr2<tm1.1Hhzg>/Npffr2<tm1.1Hhzg> PMID:30413707
- Eif2ak3: Eif2ak3<tm1Drc>/Eif2ak3<tm1Drc> PMID:11997520
- Sigmar1 (sigma non-opioid intracellular receptor 1): Sigmar1<tm1Lmon>/Sigmar1<tm1Lmon> PMID:14622179
- Gigyf1: Gigyf1<em1.1Xio>/Gigyf1<+> PMID:36924980
- Zbtb5 (zinc finger and BTB domain containing 5): Zbtb5<tm2b(EUCOMM)Hmgu>/Zbtb5<tm2b(EUCOMM)Hmgu>
- Ier3ip1: Ier3ip1<em1(IMPC)J>/Ier3ip1<+>
- Dguok (deoxyguanosine kinase): Dguok<em1(IMPC)J>/Dguok<em1(IMPC)J>
- Nos3: Nos3<tm1Gdk>/Nos3<tm1Gdk> PMID:10964974
- Usp29 (ubiquitin specific peptidase 29): Usp29<em1(IMPC)Tcp>/Usp29<em1(IMPC)Tcp>
- Fads1: Fads1<tm1.1(KOMP)Vlcg>/Fads1<tm1.1(KOMP)Vlcg>
- Pank1: Pank1<em1(IMPC)Mbp>/Pank1<em1(IMPC)Mbp>
- Vps13b: Vps13b<em1Yosl>/Vps13b<em1Yosl> PMID:31495077
- Plppr5: Plppr5<em2Gpt>/Plppr5<em2Gpt> PMID:33692754
- Dnase1l2: Dnase1l2<tm1.1(KOMP)Wtsi>/Dnase1l2<tm1.1(KOMP)Wtsi>
- Gria2: Gria2<tm1Rod>/Gria2<tm1Rod> PMID:16042312; Gria2<tm1Lex>/Gria2<tm1Lex>
- Psd3: Psd3<em1(IMPC)H>/Psd3<em1(IMPC)H>
- Scrn1: Scrn1<em1(IMPC)J>/Scrn1<em1(IMPC)J>
- Arhgap24: Arhgap24<tm1b(KOMP)Wtsi>/Arhgap24<tm1b(KOMP)Wtsi>
- Nr4a2: Nr4a2<tm1Omc>/Nr4a2<tm1Omc> PMID:10506516; Nr4a2<tm1Tpe>/Nr4a2<tm1Tpe> PMID:9092472
- Trank1: Trank1<em1Xwy>/Trank1<em1Xwy> PMID:36265442
- Qrfp: Qrfp<tm1Stak>/Qrfp<tm1Stak> PMID:27835635
- Pus1: Pus1<em1(IMPC)J>/Pus1<em1(IMPC)J>
- Bpifa2: Bpifa2<em1(IMPC)Mbp>/Bpifa2<em1(IMPC)Mbp>
- U2surp: U2surp<em1(IMPC)J>/U2surp<+>
- Lipm: Lipm<em1(IMPC)J>/Lipm<+>
- Eif4a2 (eukaryotic translation initiation factor 4A2): Eif4a2<em1(IMPC)J>/Eif4a2<em1(IMPC)J>
- Sstr1: Sstr1<tm1Dgen>/Sstr1<tm1Dgen>
- Plaa: Plaa<em1Pmi>/Plaa<em1Pmi> PMID:28413018; Plaa<em1Pmi>/Plaa<tm1(NCOM)Cmhd> PMID:28413018
- Vdr: Vdr<tm1Ska>/Vdr<tm1Ska> PMID:15639181; Vdr<em1(IMPC)Hmgu>/Vdr<em1(IMPC)Hmgu>
- Pcp4l1: Pcp4l1<tm1b(KOMP)Wtsi>/Pcp4l1<tm1b(KOMP)Wtsi>
- Srp72: Srp72<em1(IMPC)Bay>/Srp72<+>
- Play31: Play31/Play31<+>
- Enho: Enho<tm1Cmwo>/Enho<tm1Cmwo> PMID:25074942; Enho<tm1.1Butl>/Enho<tm1.1Butl> PMID:22318315; Enho<tm1.1(KOMP)Vlcg>/Enho<tm1.1(KOMP)Vlcg>
- Cdh11: Cdh11<em1(IMPC)Mbp>/Cdh11<em1(IMPC)Mbp>
- Plp1: Plp1<jp>/Y PMID:8187967; Plp1<jp-rsh>/Y PMID:12645075; Plp1<tm1Wst>/Plp1<tm1Wst> PMID:7526402; 1 more
- Npepps: Npepps<em1(IMPC)Hmgu>/Npepps<em1(IMPC)Hmgu>
- Fbxo25: Fbxo25<em1(IMPC)Ccpcz>/Fbxo25<em1(IMPC)Ccpcz>
- Cnot7: Cnot7<em1(IMPC)Rbrc>/Cnot7<em1(IMPC)Rbrc>
- Dipk2b (divergent protein kinase domain 2B): Dipk2b<em1(IMPC)Mbp>/Dipk2b<em1(IMPC)Mbp>
- Sparc: Sparc<tm1Hwe>/Sparc<tm1Hwe> PMID:9856777
- Gdf10 (growth differentiation factor 10): Gdf10<tm2b(KOMP)Wtsi>/Gdf10<tm2b(KOMP)Wtsi>
- Gabbr1: Gabbr1<tm1Dgen>/Gabbr1<tm1Dgen>
- Atp7a: Atp7a<Mo-blo>/Y PMID:4858102
- Dync1h1 (dynein cytoplasmic 1 heavy chain 1): Dync1h1<tm1dIcs>/Dync1h1<+>; Dync1h1<tm1.1Ics>/Dync1h1<+> PMID:36933672
- Slc7a8: Slc7a8<tm1Dgen>/Slc7a8<tm1Dgen>
- Otc: Otc<spf>/Y PMID:8750014
- Lrfn4: Lrfn4<tm1(KOMP)Vlcg>/Lrfn4<tm1(KOMP)Vlcg> PMID:26321637
- Ghsr: Ghsr<tm1Lowl>/Ghsr<tm1Lowl> PMID:16322794
- Spag17: Spag17<tm1d(KOMP)Wtsi>/Spag17<tm1d(KOMP)Wtsi> PMID:23418344
- Cimip7: BC048562<tm1b(KOMP)Wtsi>/BC048562<tm1b(KOMP)Wtsi>
- Foxb1: Foxb1<tm1Sli>/Foxb1<tm1Sli> PMID:9136764
- Ctns: Ctns<tm1Antc>/Ctns<tm1Antc> PMID:12370309
- Rfx7: Rfx7<tm2b(EUCOMM)Hmgu>/Rfx7<+>
- Clptm1: Clptm1<em1(IMPC)Tcp>/Clptm1<+>
- Ehf (ets homologous factor): Ehf<em1(IMPC)Kmpc>/Ehf<em1(IMPC)Kmpc>
- Pllp: Pllp<tm1(KOMP)Vlcg>/Pllp<tm1(KOMP)Vlcg>
- Lrch2: Lrch2<em1(IMPC)Mbp>/Lrch2<em1(IMPC)Mbp>
- Pdyn: Pdyn<tm1(cre)Czer>/Pdyn<tm1(cre)Czer> PMID:17456788
- Frmd6: Frmd6<em1(IMPC)H>/Frmd6<em1(IMPC)H>
- Gulo: Gulo<sfx>/Gulo<sfx> PMID:11062347
- Mtm1: Mtm1<tm1.1Jman>/Y PMID:22068590
- Mogat2: Mogat2<em1(IMPC)Mbp>/Mogat2<em1(IMPC)Mbp>
- Drd4: Drd4<tm1Dkg>/Drd4<tm1Dkg> PMID:9323127
- Ap3s2: Ap3s2<tm1b(EUCOMM)Hmgu>/Ap3s2<tm1b(EUCOMM)Hmgu>
- Srgap3: Srgap3<tm1.1Zi>/Srgap3<tm1.1Zi> PMID:22820399
- Kiss1r: Kiss1r<tm1.1(KOMP)Vlcg>/Kiss1r<tm1.1(KOMP)Vlcg>
- Lyz2: Lyz2<tm1(HBEGF)Mtka>/Lyz2<+> PMID:17404282
- Vegfb: Vegfb<tm1b(EUCOMM)Hmgu>/Vegfb<tm1b(EUCOMM)Hmgu>
- Tgm1: Tgm1<tm1Kfyn>/Tgm1<tm1Kfyn> PMID:9448282
- Mir199a-2: Mir199a-2<tm1Kinn>/Mir199a-2<tm1Kinn> PMID:26344767
- Vezt (vezatin, adherens junctions transmembrane protein): Vezt<tm1b(EUCOMM)Hmgu>/Vezt<+>

Phenotype: decreased locomotor activity
general reduction in locomotor activity; reduced movement from one place to another
Identifier: MP:0001402
Synonyms: decreased spontaneous locomotor activity; hypolocomotion; low spontaneous locomotor activity; reduced locomotor activity
Parent terms: is a abnormal locomotor behavior; is a hypoactivity
